Set: MP_INCREASED_SUSCEPTIBILITY_TO_NEURONAL_EXCITOTOXICITY
Species: Mus musculus
Database: MSigDB 2026.2.Mm, Mammalian Phenotype Ontology
Description: greater than normal amount of neuronal cell death following exposure to a neurotoxic compound, such as kainate-induced neuronal cell death mediated via a glutamate excitotoxic process
Exact source: MP:0008235

Members (35):
Rps6ka5, Il10, Slc22a3, Hpca, Drd2, Hnrnpab, Tmem175, Ogg1, Akt3, Ndfip1, Lynx1, Psen1, Lancl1, Cnr1, Cast, Naip1, Slc18a2, Ntrk2, Adcyap1, Setx, Cx3cr1, Grn, Gal, Cx3cl1, Il6,
Gclm, Npas4, Gria2, Htra2, Nos3, Mir425, Ucp2, Park7, Ptgs2, Hyou1
